Organism: Rattus norvegicus
Source: Gene Ontology annotations
Aspect: biological process
Evidence codes: IBA biological aspect of ancestor; IEA electronic annotation; ISO sequence orthology; ISS sequence or structural similarity

Genes annotated directly (3):
- Ptk2b (protein tyrosine kinase 2 beta): involved in, ISS; ISO
- Septin7 (septin 7): acts upstream of or within, ISO
- Wdr1 (WD repeat domain 1): involved in, IEA; ISO

Genes annotated directly: involved in, IBA (5):
Rac3 Rhog Ppp2r3c Rhobtb1 Rac1

Further genes annotated to more specific terms (46):
Actr3, Actr3b, Akap11, Anlnl1, Arf6, Arpc1a, Arpc1b, Arpc2, Asb7, Calr, Cavin3, Cdk5, Dlg1, Ehd2, Epb41, Epb41l1, Epb41l2, Epb41l3, Ezr, Gulp1, Iqgap2, Iqgap3, Kank1, Kcnc3, Kif21a,
Llgl1, Misp, Nckap1, Nckap1l, Nlgn1, Pafah1b1, Pdcd6ip, Plec, Plek, Pls1, Ppfia1, Ppfibp1, Rab13, Racgap1, Rhoq, Rock1, Rock2, Rtkn, Tln1, Trpv4, Vil1

GO term: cortical cytoskeleton organization
A process that is carried out at the cellular level which results in the assembly, arrangement of constituent parts, or disassembly of cytoskeletal structures in the cell cortex, i.e. just beneath the plasma membrane.
Identifier: GO:0030865
Synonyms: cortical cytoskeleton organisation
Parent terms: is a cytoskeleton organization
Child terms with annotated genes: cortical actin cytoskeleton organization (39); cortical microtubule organization (9); cytoskeletal matrix organization at active zone (1)
